Gene list: Propranolol
Species: Homo sapiens
Database: Harmonizome dataset DrugBank Drug Targets
Description: A propanolamine that is propan-2-ol substituted by a propan-2-ylamino group at position 1 and a naphthalen-1-yloxy group at position 3. (Chemical Entities of Biological Interest Ontology, CHEBI_8499)
Link: http://www.drugbank.ca/drugs/DB00571
Set type: drug
Association: protein-drug associations by manual literature curation
Measurement: association by literature curation

Genes (14):
- ABCB1 (ATP binding cassette subfamily B member 1)
- ADRB1 (adrenoceptor beta 1)
- ADRB2 (adrenoceptor beta 2)
- ADRB3 (adrenoceptor beta 3)
- CYP1A1 (cytochrome P450 family 1 subfamily A member 1)
- CYP1A2 (cytochrome P450 family 1 subfamily A member 2)
- CYP2C19 (cytochrome P450 family 2 subfamily C member 19)
- CYP2D6 (cytochrome P450 family 2 subfamily D member 6 (gene/pseudogene))
- CYP3A5 (cytochrome P450 family 3 subfamily A member 5)
- CYP3A7 (cytochrome P450 family 3 subfamily A member 7)
- HTR1A (5-hydroxytryptamine receptor 1A)
- HTR1B (5-hydroxytryptamine receptor 1B)
- ORM1 (orosomucoid 1)
- SLC22A2 (solute carrier family 22 member 2)
